HMBOX1 (homeobox containing 1)
Homo sapiens, ChEA3 tissue library, prostate

Content: genes co-expressed with the factor in samples of this tissue

Co-expressed genes (300):
POLR1HASP, ZNF154, TPTEP1, INO80D, SPDYE1, PRICKLE2, SUZ12P1, SLC71A3P, TAOK1, BMS1P1, AKAP13, HAPSTR1, UHRF2P1, RP11-252A24.2, ANKRD6, SPDYE5, SBF2, TIAM2, TAF1, SMG1P1, TTBK2, LRRC37BP1, PDXDC2P, FAM153B, ATF7,
MYO9A, LRRC37B, ZC3H6, CARINH, BAZ2B, WDFY3, TRMT44, NFATC3, EIF4ENIF1, ZNF345, OR2A9P, ZNF462, KIF13B, CCDC180, AF011889.5, ZNF529, LRRC37A3, RP11-33B1.1, GAN, KCNJ13, ANKRD36, RP11-174O3.3, TET2, RP11-726G1.1, TRIM56,
SUGT1, MTURN, ZNF518A, PDXDC1, ZC3H12B, LRCH3, HLA-L, AMZ1, ZNF417, CLMN, RRN3P1, UTY, CHFR, USP49, PARGP1, ARID1B, BMS1P2, RASGEF1B, AHI1, TNRC6B, LRP2BP, SNCAIP, HERC1, FAM153A, KIF27,
KMT2E, ZNF141, ZNF608, R3HDM2, ARMCX4, ZNF839P1, BLTP1, PDPK2P, PLA2R1, UBE2Q2P2, ZNF808, ZRANB1, ZNF337, ZNF292, NBEA, GANC, GPATCH2L, RASGRF2, CFLAR, RORA, ATXN1, ERV3-1, ELMO1, LRRC37A2, ZNF280D,
UBE2Q2P1, ANKRD36B, RGPD5, TSHZ2, CHD9, HOOK3, ATXN7, AP000769.1, UBN2, RSKR, BIRC6, ROCK1, LARGE1, ZNF611, SMG1, ZBTB20, CECR7, SRD5A2, KMT2A, GTF2IP7, CFAP44, SH3BP5, RIC1, AC006116.20, ZNF483,
NHSL2, SDHAP1, IRAK3, ZNF493, ALG1L2, RP11-9J18.1, FOXN3, NCOR1, SYNM, ZNF814, RUNX1T1, USP34, CCSER1, MPDZ, EPC1, SMIM8, CD99P1, RP3-449O17.1, MRPS31P5, FBXL13, ITPRIPL2, WHAMMP3, RP11-295P9.13, RP11-815J4.6, ULK4,
ASXL3, ADCY10P1, PARD3B, CHST12, MEIS1, ZNF586, SLC8A1, TMF1, ZNF506, CA5B, LPP, DNM1P51, EPB41L4A, FBXL20, ZNF701, ZNF383, TTC6, WDR27, PIGL, CCPG1, RAB11FIP1P1, AFF1, TTN, SPDYE2, LAMA2,
PDPR, DISC1, CLVS2, PLEKHM3, CASP8AP2, RP11-274B21.1, NFAT5, PLGLB1, KALRN, RAB40A, NBPF12, ITGA9, NKTR, RP11-317B17.4, SMARCA2, RP11-124L9.2, MAGI2, ALPK1, ZNF891, L3MBTL1, KMT2C, PAPPA, THADA, SCIMP, RP11-308D16.2,
ADRA1A, NOTCH2NLA, SORBS2, FAM153CP, AOPEP, DIP2C-AS1, SMIM31, EP300, ATAD2B, NPIPB4, CACNB2, TRIOBP, REV3L, MTHFD1P1, ADAM28, SMAD2, CDKL5, RP11-384K6.6, ARIH1, NSD3, RP3-472M2.2, SCAND2P, TULP4, SLIT3, SYNE3,
GTF2IRD2B, RBM33, PCGF3, SERTM2, CPLANE1, DMTF1, RBM5, SPDYE16, LINC00680, HYCC2, RP13-726E6.2, TIMM23B, TAB3, INSR, KDM5D, EMP2, RP11-419C5.2, PARP8, USF3, AP000347.2, ZNF333, UTRN, BRD10, SETD2, SECISBP2,
ACVR2A, ARL17B, CSPG4P12, CREBRF, VPS53, SHPRH, FDPSP7, BRAF, BOD1L1, ZNF264, REL, XYLT1, MBD5, SYNE1, BCLAF3, BPTF, APBA1, ZNF773, GOLGA2P5, SIGLEC10, LRRTM2, ABCA9, CATSPER2, SLC22A4, SYTL4,
P2RY8, ZNF841, FAM47E, NKAPP1, RP11-381O7.3, POM121L9P, MAMDC2, ZFP14, GCC2, RUFY3, CEP68, PNISR, PRKY, MAP3K1, SMG1P3, ZNF224, SETBP1, NFIB, ZNF407, TBCK, KANSL1, DET1, CYP2G1P, ARHGEF38, AC024560.3
